Organism: Caenorhabditis elegans
Source: Gene Ontology annotations
Aspect: molecular function
Evidence codes: IBA biological aspect of ancestor; IDA direct assay; IMP mutant phenotype

Genes annotated directly (2):
- dop-3: enables, IDA PMID:16001968; IBA
- dop-2: enables, IMP PMID:19609300

GO term: dopamine neurotransmitter receptor activity, coupled via Gi/Go
Combining with the neurotransmitter dopamine and activating adenylate cyclase via coupling to Gi/Go to initiate a change in cell activity.
Identifier: GO:0001591
Parent terms: is a dopamine neurotransmitter receptor activity
